MP_ABNORMAL_TONGUE_EPITHELIUM_MORPHOLOGY
Mus musculus, MSigDB 2026.2.Mm, Mammalian Phenotype Ontology

any structural anomaly of the epithelial layer of the tongue

Exact source: MP:0000764

Members (27):
- B9d2 (B9 protein domain 2)
- Bdnf (brain derived neurotrophic factor)
- Dst (dystonin)
- Edar (ectodysplasin-A receptor)
- Egfr (epidermal growth factor receptor)
- Elp1 (elongator complex protein 1)
- Entpd2 (ectonucleoside triphosphate diphosphohydrolase 2)
- Hoxc13 (homeobox C13)
- Itgb4 (integrin beta 4)
- Kdf1 (keratinocyte differentiation factor 1)
- Klf4 (Kruppel-like transcription factor 4 (gut))
- Krt13 (keratin 13)
- Krt16 (keratin 16)
- Krt36 (keratin 36)
- Krt4 (keratin 4)
- Krt5 (keratin 5)
- Krt6a (keratin 6A)
- Krt6b (keratin 6B)
- Lamb3 (laminin, beta 3)
- Ngfr (nerve growth factor receptor (TNFR superfamily, member 16))
- Pou2af2 (POU domain, class 2, associating factor 2)
- Pou2f3 (POU domain, class 2, transcription factor 3)
- Sharpin (SHANK-associated RH domain interacting protein)
- Sox2 (SRY (sex determining region Y)-box 2)
- St14 (suppression of tumorigenicity 14 (colon carcinoma))
- Trp63 (transformation related protein 63)
- Wnt10a (WNT family member 10A)
